VASCULAR DISEASE
Homo sapiens, Enrichr library Jensen DISEASES Curated 2025

Set type: genes associated with a disease
Resource: http://diseases.jensenlab.org/

Genes (61):
ABCA1, ABCC6, ACTA2, ACVRL1, ADA2, AGT, AGTR1, APOA1, APOB, APOBR, ATP2B1, BGN, BMPR2, CCM2, CETP, COL3A1, CTNNB1, EDNRA, EIF2AK4, ELN, ENG, ENPP1, FBN1, FOXE3, FZD4,
GDF2, GNAQ, HLA-B, IPO8, KIF11, KRIT1, LDLRAP1, LIFR, LOX, LPA, LRP5, MFAP5, MFGE8, MYH11, MYLK, NDP, NOS2, NOS3, PDCD10, PRKG1, PTGIS, RNF213, RSAD2, SAA1, SAA2,
SELE, SMAD3, SMAD4, TEK, TGFB2, TGFBR1, TGFBR2, THSD4, TSPAN12, VHL, ZNF408
